Organism: Homo sapiens
Source: Probes & Drugs

Targets (13):
- CHRM1 (cholinergic receptor muscarinic 1): biochemical pActivity 4.8
- CYP1A2 (cytochrome P450 family 1 subfamily A member 2): biochemical pActivity 6.0
- CYP2D6 (cytochrome P450 family 2 subfamily D member 6 (gene/pseudogene)): biochemical pActivity 5.5
- CYP3A4 (cytochrome P450 family 3 subfamily A member 4): biochemical pActivity 5.8
- HIF1A (hypoxia inducible factor 1 subunit alpha): biochemical pActivity 5.3
- HTR2A (5-hydroxytryptamine receptor 2A): agonist; biochemical pActivity 6.4; cellular pActivity 6.14
- HTR2B (5-hydroxytryptamine receptor 2B): agonist; biochemical pActivity 7.5; cellular pActivity 7.96
- HTR2C (5-hydroxytryptamine receptor 2C): agonist; biochemical pActivity 8.2; cellular pActivity 7.36
- LMNA (lamin A/C): biochemical pActivity 5.12
- NFKB1 (nuclear factor kappa B subunit 1): biochemical pActivity 5.2
- NFO: biochemical pActivity 4.8
- NPSR1 (neuropeptide S receptor 1): biochemical pActivity 4.5
- PMP22 (peripheral myelin protein 22): biochemical pActivity 4.07

Compound: VER-3323
